GO term: regulation of receptor signaling pathway via JAK-STAT
Species: Gallus gallus
Database: Gene Ontology annotations
Description: Any process that modulates the frequency, rate or extent of receptor signaling via JAK-STAT.
Identifier: GO:0046425
Parent terms: is a regulation of receptor signaling pathway via STAT
Regulates: regulates cell surface receptor signaling pathway via JAK-STAT
Child terms with annotated genes: negative regulation of receptor signaling pathway via JAK-STAT (12); positive regulation of receptor signaling pathway via JAK-STAT (18)
Aspect: biological process
Evidence codes: IBA biological aspect of ancestor; IEA electronic annotation

Genes annotated directly (1):
- MST1 (macrophage stimulating 1): involved in, IBA

Genes annotated directly: involved in, IEA (6):
DOT1L, EGF, HES1, IFNAR1, PIGU, RAC1

Further genes annotated to more specific terms (29):
- SH2B3 (SH2B adaptor protein 3)
- PIAS3 (protein inhibitor of activated STAT 3)
- NOTCH1 (notch 1)
- IL10RB (interleukin 10 receptor subunit beta)
- USP1 (ubiquitin specific peptidase 1)
- PTPRC (protein tyrosine phosphatase, receptor type C)
- LEP (leptin)
- PRL (prolactin)
- SOCS1L (suppressor of cytokine signaling 1 like)
- CRLF3 (cytokine receptor like factor 3)
- PIAS4 (protein inhibitor of activated STAT 4)
- WDR48 (WD repeat domain 48)
- SOCS2 (suppressor of cytokine signaling 2)
- ADIPOR1 (adiponectin receptor 1)
- SOCS3 (suppressor of cytokine signaling 3)
- CYP1B1 (cytochrome P450 family 1 subfamily B member 1)
- GHR (growth hormone receptor)
- IL10 (interleukin 10)
- CALM1 (calmodulin 1)
- IL26 (interleukin 26)
- NF2 (neurofibromin 2)
- ERBB4 (erb-b2 receptor tyrosine kinase 4)
- HGS (hepatocyte growth factor-regulated tyrosine kinase substrate)
- GH (growth hormone)
- KIT (KIT proto-oncogene, receptor tyrosine kinase)
- EP300 (E1A binding protein p300)
- JAK2 (Janus kinase 2)
- CISH (cytokine inducible SH2 containing protein)
- PTPN2 (protein tyrosine phosphatase non-receptor type 2)
